# ditrans,polycis-polyprenyl diphosphate synthase [(2E,6E)-farnesyl diphosphate specific] activity

Organism: Macaca mulatta
Source: Gene Ontology annotations
Aspect: molecular function
Evidence codes: IBA biological aspect of ancestor; IEA electronic annotation

Catalysis of the reaction: (2E,6E)-farnesyl diphosphate + n isopentenyl diphosphate = a di-trans,poly-cis-polyprenyl diphosphate + n diphosphate.

Genes annotated directly (2):
- DHDDS (dehydrodolichyl diphosphate synthase subunit): enables, IEA | contributes to, IBA; IEA
- NUS1 (NUS1 dehydrodolichyl diphosphate synthase subunit): enables, IEA | contributes to, IBA

Identifier: GO:0045547
Synonyms: dehydrodolichyl diphosphate synthase activity
Parent terms: is a prenyl diphosphate synthase activity
